# S1c serine peptidases (S1CP)

Organism: Drosophila melanogaster
Source: FlyBase gene groups

Members (2):
- CG3589 (uncharacterized protein)
- HtrA2 (HTRA2-related serine protease)

Identifier: FBgg0001082
Parent terms: subgroup of Peptidase family s1 (S1); subgroup of Serine peptidases (SPEPT)
